Organism: Homo sapiens
Source: MSigDB 2026.2.Hs, GO biological process

Members (11):
- MEF2C (myocyte enhancer factor 2C)
- CTNNB1 (catenin beta 1)
- LHX1 (LIM homeobox 1)
- CD24 (CD24 molecule)
- LIF (LIF interleukin 6 family cytokine)
- MTSS1 (MTSS I-BAR domain containing 1)
- STAT1 (signal transducer and activator of transcription 1)
- OSR1 (odd-skipped related transcription factor 1)
- PAX2 (paired box 2)
- PROM1 (prominin 1)
- GATA3 (GATA binding protein 3)

Gene set: GOBP_NEPHRON_TUBULE_EPITHELIAL_CELL_DIFFERENTIATION
nephron tubule epithelial cell differentiation
Exact source: GO:0072160
